# abnormal lens capsule morphology

Organism: Rattus norvegicus
Source: Rat Genome Database, Mammalian Phenotype annotations

any structural anomaly of the elastic, clear, membrane-like structure, that is outer most layer of the lens

Genes whose perturbation gives this phenotype (1):
- Gja8 (gap junction protein, alpha 8): PMID:18470322

Identifier: MP:0003236
Parent terms: is a abnormal lens morphology
